# mesenchymal stem cell differentiation

Organism: Xenopus tropicalis
Source: Gene Ontology annotations
Aspect: biological process
Evidence codes: IEP expression pattern

The process in which a relatively unspecialized cell acquires specialized features of a mesenchymal stem cell. A mesenchymal stem cell is a cell that retains the ability to divide and proliferate throughout life to provide progenitor cells that can differentiate into specialized mesenchymal cells.

Genes annotated directly (1):
- thy1 (Thy-1 cell surface antigen): acts upstream of or within, IEP PMID:33892293

Identifier: GO:0072497
Parent terms: is a stem cell differentiation
